Organism: Danio rerio
Source: Alliance of Genome Resources disease annotations
Evidence codes: IEA electronic annotation

Associated genes (1):
- mvk (mevalonate kinase): implicated via orthology, IEA based on MVK (Hsa), Mvk (Mmu)

Disease: hyperimmunoglobulinemia D periodic fever syndrome
A hyperimmunoglobulin syndrome that is characterized as periodic fever from early infancy accompanied by elevated serum C-reactive protein and that has material basis in homozygous or compound heterozygous mutation in the gene encoding mevalonate kinase (MVK) on chromosome 12q24.
Identifier: DOID:0081450
Synonyms: hyper IgD syndrome; hyper IgD syndromes; HYPERIMMUNOGLOBULIN D WITH PERIODIC FEVER; hyperimmunoglobulinemia D; hyperimmunoglobulinemia D and periodic fever syndrome; periodic fever, Dutch type
Parent terms: is a hyperimmunoglobulin syndrome
